# Q95PV3

Organism: Caenorhabditis elegans
Source: GTRD 18.06
Method: at least one ChIP-seq meta-cluster of the factor in the promoter, -1000 to +100 bp from the transcription start site

Bound genes (108):
21ur-11359, 21ur-356, 21ur-5229, alg-5, atad-3, atx-2, B0334.12, B0350.73, B0350.t1, C01C4.5, C02F12.t1, C04G6.12, C06A1.9, C16C10.4, C27H5.9, C27H6.5, C33G3.12, C33G3.t2, C41C4.11, C41C4.15, C41C4.9, C46C2.8, C51F7.3, C51F7.4, cdc-48.1,
chst-1, cpr-9, dnj-28, ears-2, ecps-1, eel-1, F15G9.8, F15G9.t1, F15G9.t2, F30H5.4, F32E10.10, F41D9.t3, F52D10.12, F52D10.7, F54C9.12, F54C9.14, F55A11.10, F55A11.11, F55A11.13, F57F5.7, F57F5.t1, ftt-2, gcy-33, his-67, his-68,
hsr-9, idhg-1, iff-2, K01G5.10, K11H12.12, K11H12.13, K11H12.8, K12H4.5, M02F4.t1, M02F4.t2, M106.6, mex-1, mir-52, mlcd-1, nrde-2, plrg-1, R01H5.2, R01H5.t1, R04D3.t2, R04D3.t3, rab-7, rnf-121, rpl-15, rps-19, sec-61.B,
spcs-3, spe-48, spgt-1, sre-23, supr-1, T02E1.9, T03F7.14, T03F7.8, T06C12.16, T19B4.8, T19B4.9, T21B4.18, T21B4.19, T21B4.t1, T28B4.14, T28B4.t1, tasp-1, trap-3, twk-5, uncp-18, W03C9.5, W03C9.9, Y32B12B.4, Y37A1B.332, Y37A1B.333,
Y37A1B.335, Y37A1B.336, Y37A1B.337, Y38F2AR.16, ZK265.10, ZK643.9, ZK994.7, ZK994.t2
